Relations of Homo sapiens PSMD8 in curated interaction databases, through Pathway Commons

PSMD8 interacts with ABCE1 (BioGRID) [PMID 25659154]; ABCF1 (BioGRID) [PMID 22863883]; ADRM1 (IntAct/BioGRID) [PMID 22863883, 24811749, 26186194, 27114451, 28514442, 33961781 and 1 more]; AMBRA1 (BioGRID) [PMID 25499913]; ANAPC4 (BioGRID) [PMID 26986935]; ARF6 (IntAct) [PMID 17353931]; ASPM (BioGRID) [PMID 26344197]; ASXL1 (IntAct/BioGRID) [PMID 27705803]; BAG1 (BioGRID) [PMID 33961781]; BAG3 (BioGRID) [PMID 23824909]; BAP1 (IntAct/BioGRID) [PMID 27705803]; BBS5 (IntAct/BioGRID) [PMID 27173435]; BCR (IntAct/BioGRID) [PMID 32707033]; BIRC3 (BioGRID) [PMID 30948266]; BTF3 (BioGRID) [PMID 33644029]; CCDC74A (BioGRID) [PMID 33961781]; CCDC74B (IntAct/BioGRID) [PMID 26186194, 28514442, 33961781]; CCDC92 (IntAct/BioGRID) [PMID 26186194, 28292943, 28514442, 33961781]; CCNF (BioGRID) [PMID 36114006]; CD274 (BioGRID) [PMID 32941674]; CDK2 (BioGRID) [PMID 21319273]; CFTR (IntAct/BioGRID) [PMID 26618866, 36012204]; DDI2 (BioGRID) [PMID 27114451]; DDRGK1 (BioGRID) [PMID 32807901]; DESI1 (BioGRID) [PMID 29666234].
PSMD8 interacts with DHX9 (BioGRID) [PMID 22863883]; DNAJC11 (BioGRID) [PMID 33957083]; DVL2 (IntAct/BioGRID) [PMID 26186194, 28514442, 33961781]; DYNC1I2 (BioGRID) [PMID 22863883]; DYNC1LI1 (BioGRID) [PMID 22863883]; ECPAS (IntAct/BioGRID) [PMID 22863883, 24811749, 35271311]; EP300 (BioGRID) [PMID 33742100]; FOXN2 (IntAct/BioGRID) [PMID 25609649]; FZR1 (BioGRID) [PMID 33306668]; GLP1R (BioGRID) [PMID 28597972]; GSK3A (IntAct/BioGRID) [PMID 30824926]; GSK3B (IntAct/BioGRID) [PMID 30824926]; HEATR1 (BioGRID) [PMID 26344197]; HNF4A (BIND) [PMID 14988562]; HNRNPA0 (BioGRID) [PMID 22863883]; HSPA1A (BioGRID) [PMID 32687490]; HSPA1B (BioGRID) [PMID 32687490]; HSPA7 (BioGRID) [PMID 32687490]; HUWE1 (BioGRID) [PMID 25147182]; INTU (IntAct/BioGRID) [PMID 27173435]; ISG15 (BioGRID) [PMID 34599178]; JUN (IntAct) [PMID 25609649]; KCMF1 (BioGRID) [PMID 22863883]; KLF16 (IntAct/BioGRID) [PMID 35140242]; KLF8 (IntAct/BioGRID) [PMID 35140242].
PSMD8 interacts with L1TD1 (IntAct) [PMID 25702638]; LARP7 (BioGRID) [PMID 29845934]; LATS1 (BioGRID) [PMID 35941108]; LMBR1L (BioGRID) [PMID 31073040]; LRRK2 (IntAct/BioGRID) [PMID 31046837]; MAD2L1 (BioGRID) [PMID 26986935]; MAF (BioGRID) [PMID 32842143]; MAP2 (BioGRID) [PMID 22863883]; MAPK6 (BioGRID) [PMID 26972000]; MAPT (IntAct) [PMID 32812023, 35063084]; MAX (BIND) [PMID 12808131]; MCC (IntAct) [PMID 17353931]; MTNR1B (IntAct/BioGRID) [PMID 26514267]; MYC (BIND) [PMID 12808131]; MYH10 (IntAct/BioGRID) [PMID 30021884]; MYO10 (BioGRID) [PMID 36861887]; NFX1 (BioGRID) [PMID 31059266]; NLRP13 (BioGRID) [PMID 26344197]; NOS2 (BioGRID) [PMID 23438482]; NTRK1 (BioGRID) [PMID 25921289]; PAAF1 (IntAct/BioGRID) [PMID 15831487, 17353931, 35831314]; PFDN5 (BioGRID) [PMID 17786314]; PLEKHA4 (BioGRID) [PMID 31091453]; POMK (IntAct/BioGRID) [PMID 32707033]; PPFIA1 (BioGRID) [PMID 22863883].
PSMD8 interacts with PRDX6 (IntAct/BioGRID) [PMID 32296183]; PRKN (BioGRID) [PMID 23503661, 35256949]; PSMA1 (IntAct/BioGRID) [PMID 22939629, 26344197, 29636472, 30479383, 35831314]; PSMA2 (IntAct/BioGRID) [PMID 19193609, 22939629, 26344197, 29636472, 30479383, 35831314]; PSMA3 (IntAct/BioGRID) [PMID 22939629, 26344197, 29636472, 30479383, 35831314]; PSMA4 (IntAct/BioGRID) [PMID 22939629, 26344197, 29636472, 30479383, 35831314]; PSMA5 (IntAct/BioGRID) [PMID 22939629, 26344197, 29636472, 30479383, 35831314]; PSMA6 (IntAct/BioGRID) [PMID 22939629, 26344197, 29636472, 30479383, 35831314]; PSMA7 (IntAct/BioGRID) [PMID 22939629, 29636472, 30479383, 35831314]; PSMA8 (BioGRID) [PMID 22939629]; PSMB1 (IntAct/BioGRID) [PMID 22939629, 29636472, 30479383, 35831314]; PSMB2 (IntAct/BioGRID) [PMID 22939629, 29636472, 30479383, 35831314]; PSMB3 (IntAct/BioGRID) [PMID 22939629, 26344197, 28514442, 29636472, 30479383, 33961781 and 1 more]; PSMB4 (IntAct/BioGRID) [PMID 22939629, 29636472, 30479383, 35831314]; PSMB5 (IntAct/BioGRID) [PMID 22939629, 26344197, 29636472, 30479383, 35831314]; PSMB6 (IntAct/BioGRID) [PMID 22939629, 26344197, 29636472, 30479383, 35831314]; PSMB7 (IntAct/BioGRID) [PMID 22939629, 29636472, 30479383, 35831314]; PSMB8 (BioGRID) [PMID 22939629, 26344197, 35831314]; PSMB9 (IntAct/BioGRID) [PMID 26186194, 28514442, 33961781]; PSMC1 (IntAct/BioGRID) [PMID 21628461, 22275368, 22863883, 22939629, 23212908, 24811749 and 5 more]; PSMC2 (IntAct/BioGRID) [PMID 21628461, 21767633, 22275368, 22863883, 22939629, 24811749 and 4 more]; PSMC3 (IntAct/BioGRID) [PMID 21628461, 22275368, 22939629, 24811749, 26344197, 29636472 and 3 more]; PSMC4 (IntAct/BioGRID) [PMID 21628461, 22275368, 22863883, 22939629, 24811749, 26344197 and 5 more]; PSMC5 (IntAct/BioGRID) [PMID 21628461, 22863883, 22939629, 23212908, 24811749, 26344197 and 4 more]; PSMC6 (IntAct/BioGRID) [PMID 22275368, 22863883, 22939629, 23212908, 24811749, 26344197 and 3 more].
PSMD8 interacts with PSMD1 (IntAct/BioGRID) [PMID 22863883, 22939629, 26344197, 27342858, 29636472, 30479383 and 1 more]; PSMD10 (BioGRID) [PMID 22939629, 26344197, 33961781, 35271311, 35831314]; PSMD11 (IntAct/BioGRID) [PMID 22863883, 22939629, 24811749, 26344197, 27342858, 29636472 and 2 more]; PSMD12 (IntAct/BioGRID) [PMID 22939629, 24811749, 26344197, 27342858, 28514442, 29636472 and 3 more]; PSMD13 (IntAct/BioGRID) [PMID 17353931, 22863883, 22939629, 24811749, 26344197, 27342858 and 4 more]; PSMD14 (IntAct/BioGRID) [PMID 17323924, 19615732, 22863883, 22939629, 24743594, 24811749 and 9 more]; PSMD2 (IntAct/BioGRID) [PMID 22863883, 22939629, 26344197, 27342858, 29636472, 30479383 and 2 more]; PSMD3 (IntAct/BioGRID) [PMID 18775730, 22863883, 22939629, 24811749, 26344197, 27342858 and 5 more]; PSMD4 (IntAct/BioGRID) [PMID 16990800, 20542005, 22863883, 22906049, 22939629, 24811749 and 7 more]; PSMD5 (IntAct/BioGRID) [PMID 19490896, 26344197, 28514442, 33961781, 35831314]; PSMD6 (IntAct/BioGRID) [PMID 17353931, 22863883, 22939629, 24811749, 26344197, 27342858 and 3 more]; PSMD7 (IntAct/BioGRID) [PMID 19615732, 22863883, 22939629, 24811749, 26186194, 26344197 and 6 more]; PSMD9 (BioGRID) [PMID 26344197, 33961781, 35831314]; PSME1 (BioGRID) [PMID 35831314]; PSME2 (BioGRID) [PMID 35831314]; PSME3 (IntAct/BioGRID) [PMID 22939629, 24811749]; PTCH1 (BioGRID) [PMID 26885983]; PTPN2 (BioGRID) [PMID 27432908, 28675297]; PTPRM (BioGRID) [PMID 28675297]; PUS1 (BioGRID) [PMID 26344197]; RAD23A (BioGRID) [PMID 19013454]; RAD23B (BioGRID) [PMID 27114451]; RECQL4 (BioGRID) [PMID 29229926]; RITA1 (BioGRID) [PMID 35701858]; RNF11 (BioGRID) [PMID 23751493].
PSMD8 interacts with RNF157 (BioGRID) [PMID 28655764]; RNF185 (BioGRID) [PMID 17558393]; RPN1 (IntAct) [PMID 24811749]; RPN2 (IntAct) [PMID 24811749]; RPS12 (BioGRID) [PMID 22863883]; RPS21 (BioGRID) [PMID 22863883]; RPS6KA5 (IntAct/BioGRID) [PMID 32707033]; RPS8 (BioGRID) [PMID 22863883]; RPTOR (BioGRID) [PMID 25940091]; SEM1 (IntAct/BioGRID) [PMID 16239144, 18775730, 24811749, 27342858, 30479383]; SHC3 (IntAct/BioGRID) [PMID 32296183]; SIL1 (BioGRID) [PMID 26344197]; SLC16A11 (IntAct) [PMID 28666119]; SMAD2 (IntAct/BioGRID) [PMID 15231748]; SMAD9 (IntAct/BioGRID) [PMID 15231748]; SNRNP200 (IntAct) [PMID 24811749]; SNX27 (BioGRID) [PMID 34315543]; SOCS2 (BioGRID) [PMID 28883622]; STIP1 (BioGRID) [PMID 33239621]; TAF1 (BIND) [PMID 12808131]; TAL1 (IntAct/BioGRID) [PMID 35140242]; TEX101 (IntAct/BioGRID) [PMID 30097533]; TMEM31 (BioGRID) [PMID 33961781]; TP53BP1 (BioGRID) [PMID 22990118]; TRAF6 (IntAct) [PMID 14743216].
PSMD8 interacts with TRIM25 (BioGRID) [PMID 29117863]; TRIM26 (BioGRID) [PMID 33869196]; TRIM67 (BioGRID) [PMID 36215168]; TUBG1 (BioGRID) [PMID 10225950]; TXNL1 (BioGRID) [PMID 22863883]; UBB (IntAct) [PMID 30479383]; UBC (BioGRID) [PMID 16196087, 28190767]; UBE3A (BioGRID) [PMID 22645313, 29426014, 30257870]; UBLCP1 (IntAct/BioGRID) [PMID 27880917, 28539385]; UBQLN1 (BioGRID) [PMID 27114451]; UBQLN2 (IntAct/BioGRID) [PMID 24811749, 27114451]; UBQLN4 (BioGRID) [PMID 29666234]; UCHL5 (BIND/IntAct/BioGRID) [PMID 11163772, 18922472, 19490896, 19615732, 22863883, 26186194 and 3 more]; UFL1 (BioGRID) [PMID 32807901]; USP14 (IntAct/BioGRID) [PMID 19615732, 30425250, 31901637]; VCP (BioGRID) [PMID 35831314]; VIRMA (BioGRID) [PMID 29507755]; ZRANB1 (BioGRID) [PMID 35944360].
PSMD8 is in a complex with ADRM1 (IntAct) [PMID 14681455, 19489727, 29636472]; PSMA1 (IntAct/CORUM) [PMID 11676531, 14681455, 19489727, 29636472]; PSMA2 (IntAct/CORUM) [PMID 11676531, 14681455, 19489727, 29636472]; PSMA3 (IntAct/CORUM) [PMID 11676531, 14681455, 19489727, 29636472]; PSMA4 (IntAct/CORUM) [PMID 11676531, 14681455, 19489727, 29636472]; PSMA5 (IntAct/CORUM) [PMID 11676531, 14681455, 19489727, 29636472]; PSMA6 (IntAct/CORUM) [PMID 11676531, 14681455, 19489727, 29636472]; PSMA7 (IntAct/CORUM) [PMID 11676531, 14681455, 19489727, 29636472]; PSMB1 (IntAct/CORUM) [PMID 11676531, 14681455, 19489727, 29636472]; PSMB2 (IntAct/CORUM) [PMID 11676531, 14681455, 19489727, 29636472]; PSMB3 (IntAct/CORUM) [PMID 11676531, 14681455, 19489727, 29636472]; PSMB4 (IntAct/CORUM) [PMID 11676531, 14681455, 19489727, 29636472]; PSMB5 (IntAct/CORUM) [PMID 11676531, 14681455, 19489727, 29636472]; PSMB6 (IntAct/CORUM) [PMID 11676531, 14681455, 19489727, 29636472]; PSMB7 (IntAct/CORUM) [PMID 11676531, 14681455, 19489727, 29636472]; PSMC1 (IntAct/CORUM) [PMID 9148964, 11676531, 14681455, 19489727, 29636472]; PSMC2 (IntAct/CORUM) [PMID 9148964, 11676531, 14681455, 19489727, 29636472]; PSMC3 (IntAct/CORUM) [PMID 9148964, 11676531, 14681455, 19489727, 29636472]; PSMC4 (IntAct/CORUM) [PMID 9148964, 11676531, 14681455, 19489727, 29636472]; PSMC5 (IntAct/CORUM) [PMID 9148964, 11676531, 14681455, 19489727, 29636472]; PSMC6 (IntAct/CORUM) [PMID 9148964, 11676531, 14681455, 19489727, 29636472]; PSMD1 (IntAct/CORUM) [PMID 9148964, 11676531, 14681455, 19489727, 29636472]; PSMD10 (CORUM) [PMID 9148964, 11676531]; PSMD11 (IntAct/CORUM) [PMID 9148964, 11676531, 14681455, 19489727, 29636472]; PSMD12 (IntAct/CORUM) [PMID 9148964, 11676531, 14681455, 19489727, 29636472].
PSMD8 is in a complex with PSMD13 (IntAct/CORUM) [PMID 9148964, 11676531, 14681455, 19489727, 29636472]; PSMD14 (IntAct/CORUM) [PMID 9148964, 11676531, 14681455, 19489727, 29636472]; PSMD2 (IntAct/CORUM) [PMID 9148964, 11676531, 14681455, 19489727, 29636472]; PSMD3 (IntAct/CORUM) [PMID 9148964, 11676531, 14681455, 19489727, 29636472]; PSMD4 (IntAct/CORUM) [PMID 9148964, 11676531, 14681455, 19489727, 29636472]; PSMD5 (CORUM) [PMID 9148964, 11676531]; PSMD6 (IntAct/CORUM) [PMID 9148964, 11676531, 14681455, 19489727, 29636472]; PSMD7 (IntAct/CORUM) [PMID 9148964, 11676531, 14681455, 19489727, 29636472]; PSMD9 (CORUM) [PMID 9148964, 11676531]; PSME1 (CORUM) [PMID 11676531]; PSME2 (CORUM) [PMID 11676531]; RINT1 (CORUM) [PMID 15029241]; SEM1 (IntAct) [PMID 14681455, 19489727, 29636472]; ZW10 (CORUM) [PMID 15029241].